microRNA set: membrane depolarization during bundle of His cell action potential (GO:0086048)
Species: Homo sapiens
Database: miEAA, GO Annotations indirect mature

microRNAs (12):
hsa-miR-335-5p, hsa-miR-6814-5p, hsa-miR-4642, hsa-miR-4446-5p, hsa-miR-16-5p, hsa-miR-4731-3p, hsa-miR-5588-5p, hsa-miR-4720-5p, hsa-miR-4799-3p, hsa-miR-1-3p, hsa-miR-4801, hsa-miR-192-5p
